Disease: Silverman-Handmaker type dyssegmental dysplasia
Species: Caenorhabditis elegans
Database: Alliance of Genome Resources disease annotations
Description: An osteochondrodysplasia characterized by short-limbed dwarfism, anisospondyly, and neonatal lethality that has material basis in autosomal recessive inheritance of homozygous or compound heterozygous mutation in the gene encoding perlecan (HSPG2) on chromosome 1p36.
Identifier: DOID:0090032
Synonyms: anisospondylic camptomicromelic dwarfism; anisospondylic camptomicromelic dwarfism, Silverman-Handmaker type; DDSH; Dyssegmental dwarfism; Dyssegmental Dwarfism, Silverman-Handmaker Type; dyssegmental dysplasia
Parent terms: is a autosomal recessive disease; is a osteochondrodysplasia; is a Dwarfism
Evidence codes: IEA electronic annotation

Associated genes (1):
- unc-52 (Basement membrane proteoglycan;Basement membrane-specific heparan sulfate proteoglycan core protein;Ig-like domain-containing protein): implicated via orthology, IEA based on HSPG2 (Hsa), Hspg2 (Mmu)
